Organism: Homo sapiens
Source: Harmonizome dataset GeneRIF Biological Term Annotations
Set type: biological term
Association: gene-biological term associations from literature-supported statements describing functions of genes
Measurement: association by literature curation

Genes (27):
- CAV1 (caveolin 1)
- EGFR (epidermal growth factor receptor)
- TGFB1 (transforming growth factor beta 1)
- MIR218-1 (microRNA 218-1)
- MIR499A (microRNA 499a)
- CD47 (CD47 molecule)
- MMP14 (matrix metallopeptidase 14)
- MIR142 (microRNA 142)
- MIR208A (microRNA 208a)
- HLA-G (major histocompatibility complex, class I, G)
- FSCN1 (fascin actin-bundling protein 1)
- BCL2L1 (BCL2 like 1)
- MIR133A1 (microRNA 133a-1)
- ARPC5 (actin related protein 2/3 complex subunit 5)
- MIR133B (microRNA 133b)
- MIR145 (microRNA 145)
- PKM (pyruvate kinase M1/2)
- IGF1R (insulin like growth factor 1 receptor)
- FOXL2 (forkhead box L2)
- MIR139 (microRNA 139)
- MCL1 (MCL1 apoptosis regulator, BCL2 family member)
- MSN (moesin)
- VKORC1 (vitamin K epoxide reductase complex subunit 1)
- LASP1 (LIM and SH3 protein 1)
- MIR206 (microRNA 206)
- MIR133A2 (microRNA 133a-2)
- MIR1-1 (microRNA 1-1)

Set: mir133a
